GO term: isocitrate lyase activity
Species: Dictyostelium discoideum
Database: Gene Ontology annotations
Description: Catalysis of the reaction: isocitrate = glyoxylate + succinate.
Identifier: GO:0004451
Parent terms: is a oxo-acid-lyase activity
Aspect: molecular function
Evidence codes: IBA biological aspect of ancestor; IEA electronic annotation

Genes annotated directly (1):
- DDB_G0273017 (isocitrate lyase): enables, IEA; IBA
